Set: ELK4
Species: Homo sapiens
Database: Enrichr library Transcription Factor PPIs
Set type: proteins that physically interact with the named protein or belong to its complex

Genes (14):
MAPK3, ID3, ID1, SRF, MAPK11, MAPK13, BRCA1, ID2, MAPK1, FOS, MAPK7, ELAVL1, MAPK12, MAPK8
